Organism: Danio rerio
Source: Gene Ontology annotations
Aspect: biological process
Evidence codes: IEA electronic annotation

Genes annotated directly (2):
- ampd2a (adenosine monophosphate deaminase 2a): involved in, IEA
- ampd2b (adenosine monophosphate deaminase 2b): involved in, IEA

Further genes annotated to more specific terms (2):
- ampd3a (adenosine monophosphate deaminase 3a)
- prtfdc1a (phosphoribosyl transferase domain containing 1a)

GO term: purine ribonucleotide salvage
Any process which produces a purine ribonucleotide from derivatives of it, without de novo synthesis.
Identifier: GO:0106380
Parent terms: is a purine ribonucleotide biosynthetic process; is a purine nucleotide salvage
Child terms with annotated genes: GMP salvage (1); IMP salvage (4)
